Transcription factor: ZNF791 (zinc finger protein 791)
Species: Homo sapiens
Database: ChEA3 tissue library, liver
Content: genes co-expressed with the factor in samples of this tissue

Co-expressed genes (300):
ZNF713 ZNF506 USP8 ZNF382 ANKRD36B RPS6KA5 MRPL42 CCDC122 ZNF8 MTRFR SLC35E3 ZNF26 AGO3 RP11-307A17.2 ZNF766 KPNA5 ZBTB25 ZNF264 ZNF793 ZNF91 ZBTB8B RSPH3 CCDC90B BBIP1 NANOG
ZNF585B ZNF292 ASTN2 NME7 POU5F2 KMT2E GPR82 NOPCHAP1 GUSBP3 ATXN3 ANKRD36 ZNF562 ORC4 CRX SHPRH ZNF347 INTU ZNF829 MORN3 ZNF101 FAM228B MIPOL1 C8orf34 FAM227A LRRC74B
GABPB2 SLC52A1 ZNF708 EXOSC6 INO80C ARID4B C2CD3 FSIP2 ACOT11 CFLAR DRAXIN RPAP2 KCNA7 MAB21L3 THUMPD1 PIAS2 N4BP2L2 ZNF891 ATP9B ODF2L RP11-586D19.1 RP11-437B10.1 ADAMTSL3 AC073065.3 ZNF554
LDHAL6CP TRMT10B TMEM182 GK5 PCDHA4 ZSCAN30 ZNF430 SFT2D2 RP11-386I23.1 AC074019.2 DDX50P1 SPINK9 PHC3 TBC1D8B RP11-648O15.1 CRYZL1 ZNF426 CHST12 THAP6 ZBTB8A TCEANC2 STK3 SMAD2 CYP4F8 FAAP24
SHISA9 FRK RP11-1264N5.1 KIR3DX1 C2orf81 EFHC1 BRWD1 HTN1 LINC02210 ZNF480 SPEF2 POLR2J3 SAG ANKRD36C OPHN1 HELB ZNF431 NSRP1 OR7D2 ZNF493 SLC9A4 NOS1 TCF23 NEDD4 CCDC144BP
ARL17B SLFN12L LRRC57 RPL21P135 YIPF4 ZNF253 VPS13B CSPG4P12 RP11-44D5.1 HRH4 ELOCP33 KCNK6 CCNB3P1 FAM241A KIAA1328 CRYBB2P1 MDM4 FAM221A PCDHA9 KIN ZNF527 RP11-124L9.1 ZNF440 ZNF665 NEK5
ATF7IP C4orf36 KMT2C ZNF519 ZNF233 EYS REV3L POU5F1B ZNF234 LRRTM4 CRLF3 ZNF595 KCNJ6 RP5-1000K24.2 P2RX5-TAX1BP3 AC010287.1 ZNF568 MAPKAPK5 PCBD2 CHST6 SMG1P5 GSG1 ICA1L TNRC6B PCDHGB8P
ZNF844 ZNF99 STAG3L3 TMEM236 MRPS17P1 PAAF1 TM2D1 ZNF383 HLA-DQA1 NPFFR1 RP5-961K14.2 ZC3H11D ZNF283 AP4S1 SYTL2 ZNF397 RP11-455G16.1 CIMIP5 BCAS4 ZNF814 MLANA RP11-391L3.5 TAMM41 PGM5P2 WDPCP
AC009967.3 RP11-270M14.1 CNOT2 REXO1L1P TMEM68 ASB18 NEMF HNRNPA1P54 ATRX INO80D ZNF43 CLN5 TMEM212 ASB3 KIF6 SPDYE16 TMEM116 CCDC144A ZNF7 ZNF492 RASEF PARP15 RP11-124D2.7 ZNF3 HLA-V
KCNC4 MGAT4C BAZ2B TAS2R4 CLNK AC007040.11 AL023806.1 CYSLTR1 MCF2L2 PNISR GRAMD4P3 RP11-512F24.1 GSTO2 RP11-617J18.1 ZNF37BP CHD9 GYG2P1 COL28A1 TBC1D32 TSPAN10 PCSK7 ZNF483 RP11-229P13.2 ZNF721 CATSPER2
AKAP9 LRRC37A3 SIDT1 MAGI2 CFAP69 PACRGL GTF2IRD2 GCC2 TMEM45A KRABD5 PPP5D1P CCDC30 ZNF439 YWHAQP5 LRTOMT ZNF566 ZNF660 SCAI GPALPP1 ZNF669 RP11-111M22.2 XKR4 IGHVII-30-43 TMEM78 RP11-15G8.1
RP4-701O16.5 ZFP82 FBXL2 KAT6B AL049794.1 RP11-153M7.3 PEAK1 HAUS3 ZNF548 DNAH14 SSBP2 ZNF141 RAPGEF6 PCDHGA6 ZNF225 RAD51D MPHOSPH8 HINFP ZNF850 ZNF616 RP11-274B21.1 ZNF429 CTD-2026D20.3 CYB5R5 ZNF556
